Organism: Homo sapiens
Source: Harmonizome dataset GO Biological Process Annotations 2025
Set type: biological process
Association: gene-biological process associations from curated gene annotations
Measurement: association by literature curation

Genes (21):
- CDK13 (cyclin dependent kinase 13)
- CELF4 (CUGBP Elav-like family member 4)
- DDX17 (DEAD-box helicase 17)
- DDX5 (DEAD-box helicase 5)
- DHX9 (DExH-box helicase 9)
- HNRNPM (heterogeneous nuclear ribonucleoprotein M)
- HNRNPU (heterogeneous nuclear ribonucleoprotein U)
- HNRNPUL1 (heterogeneous nuclear ribonucleoprotein U like 1)
- HNRNPUL2 (heterogeneous nuclear ribonucleoprotein U like 2)
- NCBP1 (nuclear cap binding protein subunit 1)
- NCBP2 (nuclear cap binding protein subunit 2)
- PQBP1 (polyglutamine binding protein 1)
- PUF60 (poly(U) binding splicing factor 60)
- RBM17 (RNA binding motif protein 17)
- RSRC1 (arginine and serine rich coiled-coil 1)
- SFPQ (splicing factor proline and glutamine rich)
- SLU7 (spliceosome associated SLU7)
- SRSF1 (serine and arginine rich splicing factor 1)
- SRSF6 (serine and arginine rich splicing factor 6)
- SRSF9 (serine and arginine rich splicing factor 9)
- TNFAIP8L2-SCNM1 (TNFAIP8L2-SCNM1 readthrough)

Gene set: alternative mRNA splicing, via spliceosome
The process of generating multiple mRNA molecules from a given set of exons by differential use of exons from the primary transcript(s) to form multiple mature mRNAs that vary in their exon composition. (Gene Ontology, GO_0000380)
Link: http://amigo.geneontology.org/amigo/term/GO:0000380
